cytoplasmic translational termination
Homo sapiens, Gene Ontology annotations

The process resulting in the release of a polypeptide chain from the ribosome in the cytoplasm, usually in response to a termination codon.

Identifier: GO:0002184
Parent terms: is a translational termination; part of cytoplasmic translation
Aspect: biological process
Evidence codes: IBA biological aspect of ancestor

Genes annotated directly (1):
- ETF1 (eukaryotic translation termination factor 1): involved in, IBA
